Organism: Bos taurus
Source: Gene Ontology annotations
Aspect: cellular component
Evidence codes: IBA biological aspect of ancestor; IEA electronic annotation; ISS sequence or structural similarity

Genes annotated directly (5):
- TIMM10B: part of, IEA; ISS
- TIMM10: part of, IBA; IEA
- TIMM22: part of, IEA; ISS; IBA
- TIMM9: part of, IEA
- TIMM29: part of, IEA; IBA

GO term: TIM22 mitochondrial import inner membrane insertion complex
A multi-subunit complex embedded in the mitochondrial inner membrane that mediates the inner membrane insertion of multi-transmembrane spanning proteins that contain internal targeting elements. In yeast cells, TIM22 is a 300-kDa complex, consisting of four membrane integral subunits, Tim22, Tim54, Tim18 and Sdh3, and a peripheral chaperone complex consisting of the small TIM proteins, Tim9-Tim10-Tim12.
Identifier: GO:0042721
Synonyms: mitochondrial inner membrane protein insertion complex; Tim22 complex
Parent terms: is a inner mitochondrial membrane protein complex
